# PMC11338244__F4

Organism: Homo sapiens
Source: Harmonizome dataset PFOCR Pathway Figure Associations 2024
Set type: pathway
Association: protein-pathway associations extracted from figures in published literature
Measurement: association by literature curation

Methylation of the PI3K/AKT/mTOR signaling pathway on tamoxifen (Pathway Figure Optical Character Recognition, )

Genes (16):
- AK4 (adenylate kinase 4)
- ATF3 (activating transcription factor 3)
- DOK7 (docking protein 7)
- ERRFI1 (ERBB receptor feedback inhibitor 1)
- EZH2 (enhancer of zeste 2 polycomb repressive complex 2 subunit)
- GDF15 (growth differentiation factor 15)
- KRAS (KRas proto-oncogene, GTPase)
- METTL3 (methyltransferase 3, N6-adenosine-methyltransferase complex catalytic subunit)
- PDK1 (pyruvate dehydrogenase kinase 1)
- PITX2 (paired like homeodomain 2)
- PTEN (phosphatase and tensin homolog)
- RHEB (Ras homolog, mTORC1 binding)
- SALL2 (spalt like transcription factor 2)
- TSC1 (TSC complex subunit 1)
- TSC2 (TSC complex subunit 2)
- ZDHHC22 (zDHHC palmitoyltransferase 22)

Study: PMC11338244
Link: https://pfocr.wikipathways.org/figures/PMC11338244__F4.html
